Organism: Caenorhabditis elegans
Source: WormBase phenotype annotations

Genes whose perturbation gives this phenotype (4):
- src-1 (Tyrosine protein-kinase src-1): (RNAi) WBPaper00065557
- cbp-1 (Protein cbp-1): (RNAi) WBPaper00003050
- pad-1 (Protein pad-1): (RNAi) WBPaper00004319
- R10E11.13 (ncRNA): (RNAi) WBPaper00003050

Phenotype: embryonic cell patterning variant
Embryos exhibit variations in the patterning of differentiated cell types, compared to control.
Identifier: WBPhenotype:0001536
Parent terms: is a embryonic lethal
